Compound: FENBUFEN
Species: Homo sapiens
Database: Probes & Drugs

Targets (13):
- CASP1 (caspase 1): biochemical pActivity 5.36
- CASP3 (caspase 3): biochemical pActivity 5.92
- CASP4 (caspase 4): biochemical pActivity 6.24
- CASP5 (caspase 5): biochemical pActivity 6.06
- CASP9 (caspase 9): biochemical pActivity 6.12
- CYP1A2 (cytochrome P450 family 1 subfamily A member 2): biochemical pActivity 4.9
- FFAR1 (free fatty acid receptor 1): biochemical pActivity 5.0; cellular pActivity 4.98
- HIF1A (hypoxia inducible factor 1 subunit alpha): biochemical pActivity 5.0
- LMNA (lamin A/C): biochemical pActivity 6.3
- PTGS1 (prostaglandin-endoperoxide synthase 1): inhibitor; biochemical pActivity 5.41
- PTGS2 (prostaglandin-endoperoxide synthase 2): inhibitor; biochemical pActivity 5.09
- RAB9A (RAB9A, member RAS oncogene family): biochemical pActivity 5.25
- SMN1 (survival of motor neuron 1, telomeric): biochemical pActivity 4.9
